microRNA set: EMID1
Species: Homo sapiens
Database: miEAA, NPInter mature

microRNAs (8):
hsa-miR-1324, hsa-miR-2861, hsa-miR-125a-3p, hsa-miR-922, hsa-miR-515-3p, hsa-miR-4312, hsa-miR-100-3p, hsa-miR-33b-3p
